Disease: tetraamelia syndrome
Species: Homo sapiens
Database: Rat Genome Database disease ontology annotations
Description: A syndrome characterized by rudimentary or absent appendages and anomalies involving the cranium and face, urogenital system, anorectum, heart, lungs, skeleton, and/or central nervous system.
Identifier: DOID:0112191
Synonyms: TETAMS; tetra-amelia; Tetraamelia Multiple Malformations; tetraamelia-multiple malformations syndrome; tetra-amelia syndrome; Zimmer phocomelia
Parent terms: is a syndrome; is a Ectromelia; is a Multiple Abnormalities
Child terms with annotated genes: tetraamelia syndrome 1 (1); tetraamelia syndrome 2 (1)
Evidence codes: IAGP association of genotype and phenotype

Genes annotated directly (1):
- RSPO2 (R-spondin 2): IAGP from ClinVar PMID:25741868

Further genes annotated to more specific terms (1):
- WNT3 (Wnt family member 3)
